# regulation of blastocyst development (GO:0120222)

Organism: Mus musculus
Source: miEAA, GO Annotations indirect mature

microRNAs (17):
mmu-miR-804, mmu-miR-546, mmu-miR-31-5p, mmu-miR-1a-3p, mmu-miR-1839-5p, mmu-miR-7a-5p, mmu-miR-329-3p, mmu-miR-362-3p, mmu-miR-5123, mmu-miR-3102-5p, mmu-miR-709, mmu-miR-7b-5p, mmu-miR-145a-5p, mmu-miR-10a-5p, mmu-miR-298-5p, mmu-miR-3082-3p, mmu-miR-10b-5p
